Organism: Homo sapiens
Source: Harmonizome dataset GeneSigDB Published Gene Signatures
Set type: PubMedID
Association: gene-PubMedID associations by PubMedID of publication reporting gene signature
Measurement: association by data aggregation

Genes (210):
CRADD, SKIL, SC5D, C3, GOLGA5, MAP4K4, H3-3B, NDUFS1, SPAG9, AQP9, PPP2R3A, LGR6, GTF3A, MRPL3, PSTK, NECTIN1, CPS1, DBI, SMARCD3, AFDN, BAK1, IGF1R, HOXB5, ITM2B, ARHGEF9,
MTOR, RBM43, GPC2, PLXNA1, RPL26, NET1, RPUSD3, NR4A1, OPCML, MYL5, THAP5, RPS19, FMO3, NRCAM, ILDR1, PRDX5, SLC26A2, PPP1R2, PRKAB1, CLSTN1, LMNA, CHD1L, GP1BA, IGHMBP2, PDP1,
PAIP1, CCNT1, AMFR, RGS4, CHD5, ATF3, PRKAA2, TMEM50B, DPT, CUL4A, BMX, IQGAP2, PRDX3, OSBP, GYPB, MBD1, TRPC3, TFCP2L1, RNPEP, MRPL40, P2RY8, CLTC, PDCD5, RUNX3, MAPRE2,
CYBA, OAS2, MARCO, NCOA4, PEX19, COPS7B, EIF2AK3, NDUFB3, RPS17, IGFBP5, MATN3, LRRC32, F2, NME5, F10, EIF4G1, PCK2, CXCL12, CYS1, CLK1, MMUT, ITSN2, NASP, SLC12A2, NAXD,
USP39, TMEM263, RPAP3, CTSB, TRAPPC5, USP15, PTGS2, HLA-B, KDM3B, TTC3, NUCKS1, SDC2, RAB6C, ZNF610, VAPB, VAMP2, KIAA0753, P4HB, SHCBP1, NDUFB6, SH3GL3, RNF216, ITGA8, MBP, NXPE3,
DLL3, KMT5A, FUBP3, NGFR, SEC61B, ZNG1A, ACE, GABRG3, NUP62, FMO4, THUMPD2, SFRP5, USP9X, PIBF1, PCCB, PALS2, PRKAR2A, SDCBP2, SLC16A1, STRA13, GSTZ1, TPM3, CEACAM1, ABLIM1, SYK,
CCNG1, SLC25A13, RPS2, FCGR3A, LGALS1, SDHD, PGM2L1, NONO, PNRC2, ARNT, CAPN6, FYTTD1, MBTPS2, HELLS, PITX2, TUBB4A, AHCY, BBS12, SPDEF, ANGPT2, CIT, TACSTD2, ELOC, SEPHS1, NLE1,
EEF1A1, CDKL5, DMD, SLC4A7, SRPK1, ABCB10, BCKDHB, LYPLA1, PRMT1, COMMD6, PTPN23, RABGGTB, XPO7, CLDN10, EBNA1BP2, MAN1A1, SNX6, CLMN, MTTP, IL13RA1, NFATC2IP, SLC1A1, GALNT3, DLD, FSTL1,
OGT, NOTCH2, DCLRE1A, TGIF2, ENPP3, EIF3I, RPL10A, SNX10, RRAS, SERINC3

Set: 14768006-SuppTable5
Study: PMID:14768006
Link: http://genesigdb.org/genesigdb/signaturedetail.jsp?signatureId=14768006-SuppTable5
